increased histone H3 acetylation at centromere outer repeat during vegetative growth
Schizosaccharomyces pombe, PomBase single-locus phenotype annotations

A cellular process phenotype observed in the vegetative growth phase of the life cycle in which histone H3 acetylation occurs to a greater extent than normal in centromere outer repeat regions.

Identifier: FYPO:0002381
Synonyms: abnormal histone H3 acetylation at centromere otr during vegetative growth; abnormal histone H3 acetylation at centromeric outer repeat region during vegetative growth
Parent terms: is a increased histone H3 acetylation during vegetative growth

Genes whose perturbation gives this phenotype (1):
- dri1 (RNA-binding protein involved in heterochromatin assembly Dri1): dri1delta (deletion, Chromatin immunoprecipitation experiment) PMID:33693625
